Compound: chenodeoxycholic acid
Species: Homo sapiens
Database: DSigDB
Evidence: PubChem bioassay activity

Targets (2):
- NR1H4 (nuclear receptor subfamily 1 group H member 4): Ratio Potency (uM) 23.6895 uM; Potency 24.6163 uM
- AR (androgen receptor): Potency 12.7448 uM
